Disease: Juvenile hyaline fibromatosis
Species: Homo sapiens
Database: Orphanet rare diseases and associated genes
Identifier: ORPHA:2028
Parent terms: is a Hyaline fibromatosis syndrome; is a Malformation syndrome with odontal and/or periodontal component; is a Other genetic dermis disorder; is a Genetic malformation syndrome with odontal and/or periodontal component; is a Other dermis disorder; is a Rare soft tissue tumor

Associated genes (1):
- ANTXR2 (ANTXR cell adhesion molecule 2): disease-causing germline mutation(s), PMID:14508707
